Structure: AVDL
Species: Caenorhabditis elegans
Database: Alliance of Genome Resources curated wild-type expression
Description: Ventral cord interneuron, synapses onto VA, DA, AS motorneurons; formerly called delta.
Identifier: WBbt:0003866
Parent terms: is a lateral ganglion left neuron; is a head neuron; is a AVD; is a embryonic cell

Genes expressed here (62):
- ast-1 (Transcription factor ast-1): (Nematoda Life Stage, in situ reporter) PMID:16584723
- unc-103 (Cyclic nucleotide-binding domain-containing protein;Potassium voltage-gated channel unc-103): (Nematoda Life Stage, in situ reporter) PMID:16399684; (Nematoda Life Stage, in situ reporter) PMID:12684455
- grld-1 (RRM domain-containing protein): (Nematoda Life Stage, in situ reporter) PMID:21037582
- add-1 (Adducin-related protein 1;Class II aldolase/adducin N-terminal domain-containing protein): (Nematoda Life Stage, in situ reporter) PMID:22307086
- grk-2 (G protein-coupled receptor kinase 2): (Nematoda Life Stage, in situ reporter) PMID:28968387
- pdfr-1 (Calcitonin receptor-like protein 1): (Nematoda Life Stage, in situ reporter) PMID:23143519
- glr-5 (GLutamate Receptor family (AMPA)): (Nematoda Life Stage, in situ reporter) PMID:11222641
- ceh-58 (Homeobox domain-containing protein): (L4 larva Ce, expression assay) PMID:32814896
- ceh-21 (Homeobox protein ceh-21): (L4 larva Ce, in situ reporter) PMID:32814896
- acr-5 (Acetylcholine receptor subunit alpha-type acr-5): (Nematoda Life Stage, in situ reporter) PMID:33378642
- unc-42 (Homeobox protein unc-42): (Nematoda Life Stage, expression assay) PMID:34165428; (Nematoda Life Stage, in situ reporter) PMID:26705699; 2 more
- ceh-100 (Homeobox domain-containing protein): (L4 larva Ce, expression assay) PMID:32814896
- cfi-1 (AT-rich interactive domain-containing protein cfi-1): (Nematoda Life Stage, immunohistochemistry) PMID:11959845
- cam-1 (Tyrosine-protein kinase receptor cam-1): (Nematoda Life Stage, in situ reporter) PMID:10556063
- ceh-74 (Homeobox domain-containing protein): (L4 larva Ce, in situ reporter) PMID:32814896
- nsy-7 (Transcription factor nsy-7): (L4 larva Ce, in situ reporter) PMID:32814896
- rab-6.1 (Ras-related protein rab-6.1): (Nematoda Life Stage, in situ reporter) PMID:26891225
- rig-1 (neuRonal IGCAM): (Nematoda Life Stage, in situ reporter) PMID:19341471
- unc-17 (Vesicular acetylcholine transporter unc-17): (Nematoda Life Stage, in situ reporter) PMID:26705699
- ceh-88 (Homeobox domain-containing protein): (L4 larva Ce, in situ reporter) PMID:32814896
- glr-4 (GLutamate Receptor family (AMPA)): (Nematoda Life Stage, in situ reporter) PMID:33378642
- ceh-48 (One cut domain family member): (L4 larva Ce, in situ reporter) PMID:32814896
- tol-1 (TIR domain-containing protein): (Nematoda Life Stage, in situ reporter) PMID:11516642
- ceh-82 (Homeobox domain-containing protein): (L4 larva Ce, in situ reporter) PMID:32814896
- pdf-2 (Pigment dispersing factor homolog pdf-2): (Nematoda Life Stage, in situ reporter) PMID:19686386
- glc-3 (Ig-like domain-containing protein): (Nematoda Life Stage, in situ reporter) PMID:33378642
- inx-6 (Innexin-6): (Nematoda Life Stage, in situ reporter) PMID:19621339
- ceh-89 (Homeodomain-only protein): (L4 larva Ce, expression assay) PMID:32814896
- ceh-39 (Homeobox protein ceh-39): (L4 larva Ce, in situ reporter) PMID:32814896
- unc-7 (Innexin;Innexin unc-7): (Nematoda Life Stage, in situ reporter) PMID:19621339
- glr-1 (Glutamate receptor 1): (Nematoda Life Stage, in situ reporter) PMID:33378642; (Nematoda Life Stage, in situ reporter) PMID:11222641; 1 more
- glr-2 (Glutamate receptor 2): (Nematoda Life Stage, in situ reporter) PMID:11222641; (Nematoda Life Stage, in situ reporter) PMID:33378642; 1 more
- frpr-1 (putative G-protein coupled receptor frpr-1): (Nematoda Life Stage, in situ reporter) PMID:34741504
- nmr-1 (LITAF domain-containing protein): (Nematoda Life Stage, in situ reporter) PMID:33378642; (Nematoda Life Stage, in situ reporter) PMID:11545720; 1 more
- exc-7 (RRM domain-containing protein): (newly molted young adult hermaphrodite Ce, expression assay) PMID:32550450
- sax-3 (Protein sax-3): (Nematoda Life Stage, in situ reporter) PMID:33378642; (Nematoda Life Stage, in situ reporter) PMID:9458046
- zag-1 (Zinc finger E-box-binding homeobox protein zag-1): (L4 larva Ce, in situ reporter) PMID:32814896; (Nematoda Life Stage, in situ reporter) PMID:30291162
- magi-1 (Guanylate kinase;Membrane-associated guanylate kinase, WW and PDZ domain-containing protein 2;PDZ domain-containing protein): (Nematoda Life Stage, in situ reporter) PMID:19551147; (Nematoda Life Stage, immunohistochemistry) PMID:19242552
- unc-3 (Transcription factor unc-3): (Nematoda Life Stage, in situ reporter) PMID:26705699
- ceh-44 (Homeobox protein cut-like ceh-44): (L4 larva Ce, expression assay) PMID:32814896
- deg-1 (Degenerin deg-1): (Nematoda Life Stage, in situ reporter) PMID:8994058
- lin-41 (Protein lin-41): (Nematoda Life Stage, expression assay) PMID:35622497
- nmr-2 (Ionotropic glutamate receptor C-terminal domain-containing protein;PBPe domain-containing protein): (Nematoda Life Stage, in situ reporter) PMID:11222641
- cank-26 (Cilia- and flagella-associated protein 157): (Nematoda Life Stage, in situ reporter) PMID:15693946
- ceh-30 (Homeobox protein ceh-30): (L4 larva Ce, in situ reporter) PMID:32814896
- rig-5 (Ig-like domain-containing protein): (Nematoda Life Stage, in situ reporter) PMID:19341471
- lin-11 (Protein lin-11): (L4 larva Ce, expression assay) PMID:32814896
- ceh-41 (Homeobox domain-containing protein): (L4 larva Ce, in situ reporter) PMID:32814896
- kel-8 (BACK domain-containing protein;BTB domain-containing protein;Kelch-like protein 8): (Nematoda Life Stage, in situ reporter) PMID:16394099
- vab-3 (Paired box protein 6 homolog): (L4 larva Ce, in situ reporter) PMID:32814896
- ceh-18 (Homeobox protein ceh-18;POU domain protein): (L4 larva Ce, in situ reporter) PMID:32814896
- ceh-38 (Homeobox protein ceh-38;One cut domain family member): (L4 larva Ce, in situ reporter) PMID:32814896
- ace-2 (Carboxylic ester hydrolase): (Nematoda Life Stage, in situ reporter) PMID:26705699
- unc-8 (Degenerin unc-8): (Nematoda Life Stage, in situ reporter) PMID:9010209
- cho-1 (High-affinity choline transporter 1): (Nematoda Life Stage, in situ reporter) PMID:26705699
- tab-1 (Homeobox domain-containing protein): (L4 larva Ce, expression assay) PMID:32814896
- lgc-35 (Gamma-aminobutyric acid receptor subunit beta): (Nematoda Life Stage, in situ reporter) PMID:25673867
- egl-3 (Neuroendocrine convertase 2): (Nematoda Life Stage, immunohistochemistry) PMID:11717360
- gur-3 (Gustatory receptor family protein 3): (Nematoda Life Stage, in situ reporter) PMID:25640076
- srg-32 (Serpentine receptor class gamma): (Nematoda Life Stage, in situ reporter) PMID:29293491; (Nematoda Life Stage, in situ reporter) PMID:33378642
- frpr-16 (G-protein coupled receptors family 1 profile domain-containing protein): (Nematoda Life Stage, in situ reporter) PMID:34465863
- unc-9 (Innexin;Innexin unc-9): (Nematoda Life Stage, in situ reporter) PMID:19621339
